NCIH1693_LUNG
Homo sapiens, Harmonizome dataset CCLE Cell Line Proteomics

Lung Adenocarcinoma cell line (Cancer Cell Line Encyclopedia)

Link: https://depmap.org/portal/cell_line/NCIH1693_LUNG
Set type: cell line
Association: gene-cell line associations by differential expression of genes across cell lines
Measurement: protein expression by mass spectrometry

Genes (304):
COQ3, PRMT9, ZNF460, UNC119B, LRRC8B, CDC20, PPP1R16A, SRGAP3, SSH1, CINP, KPTN, NAA10, HLA-DPA1, PRKCG, SRM, SNX21, NID2, CAMK1, MALSU1, BORCS8, PIN1, PDAP1, CDS1, UBE2N, IFIT5,
NUDT15, PCMTD1, MPRIP, CALD1, ELMO2, S100A9, TGFB1I1, HDDC3, RPL13, VAPB, CEP85, MRM1, EXOC7, MAST2, RWDD2B, DVL1, H1-3, DDA1, TMCO6, PMPCB, PGK2, SLC30A6, RBBP7, LIMK1, SLC7A1,
AP1B1, CACTIN, GATAD1, MAP4K4, EME1, UBE2L3, FOXC1, NUDT21, ALDH9A1, MAFF, VPS13C, RSBN1, GOLGA5, TTC33, DNAJC8, VAT1L, USF2, KAT14, NDUFS6, RUSC1, MAPK1, IL27RA, DUSP23, NDUFAB1, MPC2,
COLGALT2, TUBA4A, TK1, LNPEP, PLEC, AFAP1L2, POLR2A, RIC8A, KCNAB2, MAF1, RAP2C, ACAP3, NUCKS1, SRRM1, ZHX2, RFXAP, PPP1R14C, BRI3BP, DVL3, COMMD1, EXOSC9, PPWD1, TPM3, APOO, ZNF608,
PDZK1, HSPA8, VTN, DTX2, CIZ1, SCFD1, ACP6, ELOVL1, LHPP, SIKE1, MSH3, NUP50, DERL2, ZBTB24, C2CD3, SLC19A1, DYNC1I1, CHSY1, SMIM7, ZFC3H1, GTF2IRD1, THSD4, PMS1, SLIT1, DLG3,
NOS1AP, ALDH1B1, DCBLD2, FBXO28, MTREX, PEX19, SYNGR1, SIRT7, GIGYF1, ENO2, NDUFA9, THOC6, GPAM, ATXN1L, SSR3, RNASEH2A, POLR3C, GALNT14, CD38, ZBTB40, FADS3, ZNF407, SEC24C, RFLNB, LGALSL,
HMGCL, MRPL41, UPF3B, RBM27, CES1, ZFP64, DDX39B, CDCA5, POLR2M, GNG7, ERCC4, DDX24, ESYT1, NAA38, DNAJC25, TMPO, FUCA2, H2AC18, CALML3, URGCP, GPRIN3, RECQL, RPL18A, STAP2, GLS,
SUPT4H1, PFDN6, SLC39A1, SLC4A1AP, MAP4, RPE, ARAP1, CRACDL, PDCD2, TYK2, CTSA, ACTB, UQCRH, DCTN6, TRMT5, VAMP3, COL4A1, MBOAT1, MYLK, FBRS, GNPDA2, CARD19, AAK1, AP3B1, KIF1B,
RPL36AL, ABHD4, CNTROB, KRT7, MCRS1, TAB1, RSF1, FOXJ3, TXNRD3, YLPM1, USP42, ZNF318, PLA2G12A, POLR3F, ATP6V1B2, TRIM16, FZD7, IVNS1ABP, SLC12A4, MRPL23, PPP3CC, TLE1, SORBS3, HPGD, AGAP1,
JADE3, PRDX6, WRAP53, PDE4D, LSM6, COPZ2, PAX6, SMG1, DLGAP4, HS1BP3, IFFO1, ABITRAM, CBR1, TNFSF13B, NARF, UBE2V2, ACSS1, ATF6, NCBP2, SMS, ZFP36L1, TAP1, TBC1D20, PRSS8, CBFB,
TBL1X, ATP1A1, ZFR, GNG10, RPP25L, GALK2, U2AF2, CPSF6, TPM2, DIS3, RPL8, PPM1A, SPECC1, ZBTB7A, BCCIP, NUP107, PTBP1, METTL14, TGM2, HPDL, DFFA, DNPEP, HIBCH, TMUB2, APAF1,
RNLS, NSUN2, AFAP1L1, RAB3A, DCXR, ALKBH4, SEPTIN9, AGAP3, TINF2, CHD3, HLA-DRA, ZFTRAF1, IBTK, SLC41A3, TBC1D22B, KDM6A, TFAP2B, SKIL, PLCD1, PON3, CYC1, CASP2, NUFIP1, KLC1, ZRANB2,
ACAA2, LSM14B, CCDC124, NUP214
